# dopamine uptake

Organism: Danio rerio
Source: Gene Ontology annotations
Aspect: biological process
Evidence codes: IEA electronic annotation

The directed movement of dopamine into a cell.

Genes annotated directly (1):
- slc29a4a (solute carrier family 29 member 4a): involved in, IEA

Further genes annotated to more specific terms (1):
- slc6a2 (solute carrier family 6 member 2)

Identifier: GO:0090494
Parent terms: is a catecholamine uptake
Child terms with annotated genes: dopamine uptake involved in synaptic transmission (1)
